Relations of Homo sapiens TMEM267 in curated interaction databases, through Pathway Commons

TMEM267 interacts with ACTA2 (BioGRID) [PMID 33961781]; APP (BioGRID) [PMID 21832049]; BPIFA1 (BioGRID) [PMID 33961781]; CPLX4 (IntAct/BioGRID) [PMID 32296183]; DDX39A (BioGRID) [PMID 32393512]; ECPAS (IntAct/BioGRID) [PMID 28514442, 33961781]; EGFR (BioGRID) [PMID 28065597]; LMNA (BioGRID) [PMID 24623722]; LNPEP (IntAct/BioGRID) [PMID 28514442, 33961781]; PTGES2 (IntAct/BioGRID) [PMID 28514442]; RTP2 (IntAct/BioGRID) [PMID 32296183]; SAR1A (IntAct/BioGRID) [PMID 32296183]; STX7 (IntAct/BioGRID) [PMID 32296183]; TMEM14B (IntAct/BioGRID) [PMID 32296183]; TMEM52B (IntAct/BioGRID) [PMID 32296183].